GOBP_REGULATION_OF_VIRAL_TRANSCRIPTION
Homo sapiens, MSigDB 2026.2.Hs, GO biological process

regulation of viral transcription

Exact source: GO:0046782

Members (10):
DHX9, HEXIM1, IFITM3, LARP7, MDFIC, RSF1, SP100, TARBP2, UBP1, ZFP36
